Regulator: TP73 (tumor protein p73)
Organism: Homo sapiens
Source: RegNetwork

Targets (49):
ABL1, AQP3, BAX, BBC3, BIN1, BIRC5, CABLES1, CDK1, CDK2, CDKN1A, CEBPZ, CHD3, CREBBP, DAXX, E2F1, EP300, FDXR, HECW2, HIPK2, HMGB1, HRAS, ITCH, KAT2B, MAPK8, MDM2,
MDM4, MYC, NBL1, NEDD4, NFYB, PFDN5, PIAS1, PMAIP1, PML, PPP1R13B, RACK1, SMAD2, SMAD3, SUMO1, TERT, THBS1, TP53, TP63, TP73, VDR, VEGFA, WT1, WWOX, YAP1
